Organism: Homo sapiens
Source: DSigDB
Evidence: text mining of abstracts

Genes named with it (45):
- ABCA1 (ATP binding cassette subfamily A member 1): PMID 21306670, 23598407, 21364884, 23259053, 24741069, 21082355
- ATIC (5-aminoimidazole-4-carboxamide ribonucleotide formyltransferase/IMP cyclohydrolase): PMID 21427411, 21851339, 21098287, 20957029, 23799098
- ATP8A2 (ATPase phospholipid transporting 8A2): PMID 22253878, 23685326, 21893081, 24136992, 21851339, 20875097
- AURKB (aurora kinase B): PMID 22164209, 24684861, 21240543, 21060254, 20569514, 21665326
- BCL2 (BCL2 apoptosis regulator): PMID 20477944, 21874223, 20363734, 21744078, 23983126, 22453599
- CASP3 (caspase 3): PMID 20423008, 21175561, 21964477, 20684279, 22285596, 23505474
- CDK1 (cyclin dependent kinase 1): PMID 24626186, 24626186, 22383538, 21826701, 23505474, 24825897
- CDK5 (cyclin dependent kinase 5): PMID 21677377, 21672577, 21826701, 20457142, 22515493, 22515493
- CDT1 (chromatin licensing and DNA replication factor 1): PMID 24992689, 24019224, 24019224, 23938948, 24374049, 24374049
- CHUK (component of inhibitor of nuclear factor kappa B kinase complex): PMID 21376459, 20404153, 20404153, 22718360, 22453599
- COMT (catechol-O-methyltransferase): PMID 20522968, 20557672, 20688157, 22200849, 22882676
- DDR2 (discoidin domain receptor tyrosine kinase 2): PMID 20068039, 23630234, 19616582, 20457621, 19936761, 24378735
- DTX1 (deltex E3 ubiquitin ligase 1): PMID 24054121, 23127709, 21147146, 24830150, 22777781, 23434830
- EGFR (epidermal growth factor receptor): PMID 22234739, 24107449, 23178652, 20457621, 21744078, 24661286
- EIF4A1 (eukaryotic translation initiation factor 4A1): PMID 20574055, 20574055, 20927323, 20927323, 20927323, 20927323
- EPHB2 (EPH receptor B2): PMID 23188799, 23500014, 24997451, 23259053, 20127248, 21082355
- F7 (coagulation factor VII): PMID 23646108, 21849407, 22397940, 20206270, 21209221, 23215877
- IDE (insulin degrading enzyme): PMID 21715663, 22893788, 22906543, 23711227, 21207227, 23897984
- IGF1R (insulin like growth factor 1 receptor): PMID 24888810, 22438913, 22438913, 22553344, 24107449, 23826179
- IGF2 (insulin like growth factor 2): PMID 24488322, 23826179, 23400740, 19649631, 20670944, 22798295
- IGFBP1 (insulin like growth factor binding protein 1): PMID 24033707, 22025154, 20684279, 20684279, 23188799, 21748299
- IL6 (interleukin 6): PMID 22718360, 22718360, 22786868, 22142222, 22142222, 23897118
- INS (insulin): PMID 19959757, 21376459, 21102589, 23826179, 23400740, 21642381
- KRIT1 (KRIT1 ankyrin repeat containing): PMID 23484190, 20605058, 23561263, 22287561, 22753548
- MAPK3 (mitogen-activated protein kinase 3): PMID 24108305, 23335626, 21110948, 23188799, 23500014, 21063091
- MMVP1 (myxomatous mitral valve prolapse 1): PMID 20220311, 21729530, 21984385, 20308788, 24462681, 24868239
- MTOR (mechanistic target of rapamycin kinase): PMID 20639120, 20574055, 23035115, 20485667, 22892312, 23643747
- PCNA (proliferating cell nuclear antigen): PMID 20538976, 24317467, 21512803, 21577208, 20605778
- PGP (phosphoglycolate phosphatase): PMID 23000349, 21175561, 21526234, 23895272, 22200849
- PITX2 (paired like homeodomain 2): PMID 22535441, 21995816, 24997966, 21147146, 20552174, 22613166
- PPM1A (protein phosphatase, Mg2+/Mn2+ dependent 1A): PMID 21240543, 22961627, 23711227, 23895272, 22260360, 21708940
- PPP1R2 (protein phosphatase 1 regulatory inhibitor subunit 2): PMID 23760016, 20105116, 23197294, 23381142, 22164209, 23756937
- PPP2CB (protein phosphatase 2 catalytic subunit beta): PMID 20308788, 23093805, 24868239, 22650023, 23721711, 21839207
- PRRT2 (proline rich transmembrane protein 2): PMID 20332086, 20211725, 19616582, 23387272, 21645497, 23341017
- PTEN (phosphatase and tensin homolog): PMID 23938948, 21415306, 23788636, 21626435, 22836274, 20605778
- PTK2B (protein tyrosine kinase 2 beta): PMID 19959757, 19913321, 20127248, 20670944, 22287561, 21577208
- RNASEH2A (ribonuclease H2 subunit A): PMID 20460740, 21958460, 21958460, 22200849, 24296757, 20200402
- RNY4 (RNA, Ro60-associated Y4): PMID 20652371, 24462681, 20083118, 20081372, 23697949, 20206270
- SGSM3 (small G protein signaling modulator 3): PMID 23335626, 21110948, 20404153, 21082355, 22892312, 22200849
- SLC25A20 (solute carrier family 25 member 20): PMID 24427207, 24624230, 23770461, 24132154, 24019224, 23583290
- TAOK1 (TAO kinase 1): PMID 21376459, 22216197, 24725826, 21223991, 22453599, 24568192
- TCOF1 (treacle ribosome biogenesis factor 1): PMID 20306465, 22961627, 22961627, 20557672, 24296757
- TNF (tumor necrosis factor): PMID 20363734, 22401993, 22205926, 23280431, 24291170, 21223991
- TP53 (tumor protein p53): PMID 23019099, 20477944, 22285596, 23938948, 21512803
- YWHAG (tyrosine 3-monooxygenase/tryptophan 5-monooxygenase activation protein gamma): PMID 20423008, 24726955, 22961627, 19040422, 21438403, 25009464

Compound: okadaic acid
